MKNK1 (MAPK interacting serine/threonine kinase 1)
Homo sapiens, KEA3, ARCHS4.coexp library

Content: genes co-expressed with the kinase across public RNA-seq samples

Co-expressed genes (300):
CD83, JAML, NINJ1, PRAM1, PTPRJ, AOAH, GPR34, MYO9B, PLEKHO2, CXCL16, SLC8B1, PARVG, NAGK, FMNL3, NRROS, C5AR2, CYBB, ARRB2, VSIG4, SELPLG, MYO1F, BHLHE41, KCNE3, LY86, CXCR2,
TLR8, OLR1, GSTM2, HLA-DMA, THEMIS2, NLRC4, HLA-E, CIITA, LRRC25, PSTPIP1, FGR, ADGRE5, HLA-DMB, FCGRT, ARHGAP45, CXCR1, CORO7, ADAP2, STK10, ATP1A4, RASGRP4, LILRA2, KCNQ1, ARHGAP25, LILRA6,
NLRP12, IL17RA, CLN3, FGD2, RPS7P3, PLEKHM1P1, ITGB2, EMILIN2, C1QB, PLEKHM1, MR1, FPR1, NAIP, FPR2, SLCO2B1, LAIR1, TYMP, DLG2, FCGR1BP, SLC2A5, SLC24A4, PLCB2, LILRA5, FCGR3A, SIGLEC9,
MYO7A, SSH2, LST1, PIK3R5, CD14, BRIX1P1, ARHGAP26, TNFRSF1B, EFHD2, SH2B3, PSD4, ADAM28, SLC43A2, SGK1, BRI3, CCR1, MS4A4A, CD300LB, DNAJB14, PRKCD, AP5B1, RNF149, FCGR1A, RASSF4, LPCAT2,
DAGLB, ADGRE4P, IRAK3, GPSM3, LAPTM5, FCGR1CP, HCK, RNASET2, CCDC200, FERMT3, MX2, TNFRSF10C, TLR6, TMIGD3, NCF1C, RHBDF2, CD68, TSLIG3C, CEACAM3, MOB3A, CD53, PLXDC2, PTPRE, ARHGAP30, ARHGAP9,
LILRB2, RIN3, DPEP2, RNASE6, PADI2, JDP2, RAB20, OSCAR, ALOX5AP, GMIP, HLA-DRB1, TLR4, ADGRG3, MAN2B1, C3AR1, CFP, PROK2, CSF1R, LSP1, OR11H7, NCF2, MS4A7, ADA2, ACSL1, STAB1,
HCLS1, LILRB3, FCAR, CFLAR, FCGR2C, SCARF1, CSF3R, MOGAT3, CD4, ADCY7, ATG16L2, PTPN6, FMNL1, RILPL2, TYROBP, INPP5D, SH3TC1, MEFV, ADGRD2, SPP1, NCF1B, SIPA1, ADGRE2, CYBA, TBXAS1,
MS4A6A, SLC15A3, WAS, KLHL6, DOCK4, MERTK, HK3, CD300A, FAM157A, ABTB1, TCF23, P2RY13, TRPM2, AKAP13, SLC12A9, CCDC88B, ITGAM, PLEKHO1, RHOG, MPV17L, DENND3, TREM1, PTAFR, ADAM8, HPSE,
HAVCR2, LILRB4, LILRB5, LCP2, ENTPD1, ITGAX, EVI2B, SIRPB2, ADORA3, SMAP2, SLC11A1, SIGLEC14, PCDH9, C1QC, PKMP3, MPP1, CYTH4, NCF1, NFKBID, CD74, IL10RA, TMEM154, P2RX4, DOCK8, ARL11,
CD86, AIF1, PPM1M, MAFB, SPI1, NPL, NCF4, SIGLEC10, APOBEC3A, CTSB, BST1, MMP25, IL6R, APBB1IP, RBM26, PKD1L2, LGMN, PILRA, SIRPA, P2RY12, SIRPB1, NFAM1, LILRB1, ARAP1, LGALS9,
TCIRG1, SIGLEC5, SLC37A2, IL12RB1, TLR2, IGSF6, TMEM106A, OR8B10P, LAT2, TFEB, C1QA, IRF5, MCOLN1, TMEM52B, TLR1, APOBR, GPX1, CD163, ARHGAP27, IFI30, CD84, AKNA, TREM2, CSF2RA, FGD3,
CSF2RB, FFAR2, CASS4, USHBP1, CTSS, RPS6KA1, SRGAP2, ICOSLG, DOK3, C5AR1, SLC7A7, TRIM38, CLEC7A, LYN, FCER1G, FOLR2, CD33, ARHGAP4, MSR1, SH3BP2, SYK, HLA-DRB4, TNFSF13, ALOX5, SIGLEC8
